Organism: Homo sapiens
Source: TFLink, small- and large-scale evidence

Targets (2041):
MCM8, TAF5, CCDC77, PAAT, ARHGDIB, MDC1, TBL1X, EMG1, RHOH, SMC2, BAZ1A, SAR1B, NID2, GPR108, NCLN, MED11, TPGS1, TUT1, KDM5A, CEP41, ZNF441, RPS19BP1, CEP97, TMBIM6, UBE2T,
MDM4, IPPK, MTMR4, CCNB2, SRRM5, ZNF709, CCDC90B, MSANTD4, ZNF107, SLC4A2, HDAC9, ATP5MK, HNRNPLL, HSPA1A, COX17, TRAF3IP3, SNRPD2, THAP9, ELP6, LTBP3, MYO1B, TNFSF10, ESCO2, EIF2AK3, EXOSC8,
STPG1, TRAJ27, DHRS3, KCNN4, NRBF2, TUBB4B, UCHL5, ANKRD17, JAML, SENP7, TOR1AIP1, UGGT1, KDM4C, UTP3, TMC8, GOLGB1, PPP1R13L, ATF4, ALG9, KIF14, INTS13, RIOX1, VPS72, MTMR12, ATG2A,
SLC22A23, BCL2L1, ZNF605, FCF1, DNAJC12, KDM3A, TPR, ARFGAP1, ESS2, TAF15, CASC3, PXYLP1, ZNF721, WDR7, NUCKS1, TTC24, ZUP1, TOMM40L, TRGV3, SP3, DAAM1, TMEM245, ZNF439, EVL, ZAP70,
PHF5A, NOP10, BLZF1, KLHL29, ARHGEF4, WDR1, H6PD, PPP2R5B, ZNF408, PAFAH2, RCC2, ARL14EP, POLR3E, EHBP1, FAT1, ECT2, CDK19, PGM1, APOLD1, CEP95, NDUFAF5, RBM48, RPL22, TAF1B, MYL6B,
SLC25A19, PCSK4, ATP6V1E1, ATG5, PCBP2, CDIPT, IFT46, MTA3, PLXNC1, NTNG2, HMBOX1, ELMOD3, H2AC7, TOMM7, ABHD17B, RFC4, ATXN7L3B, RFK, RDH11, IGLV3-16, POC1B, ZNF654, OCIAD1, EXOC1, DCTN4,
ARHGEF3, NFATC1, TIGD6, CISH, TCERG1, ETFA, INTS9, ATP2C1, RAB11A, MCM9, CDC14B, PTK7, ACAA2, DCAF1, MICAL2, CFAP157, SAXO1, PSMD8, NLN, COX7C, SMG8, POLD3, SRF, ARF4, DHX36,
ZNF724, PHB2, INCENP, SP2, RNFT2, MTO1, PRPF19, UBE2S, EVI2B, CDKL1, MTERF4, NMT1, ZNF493, MPC2, PCNX2, PHF8, RBM10, MGAT1, ZNF66, TPCN1, DLEU1, PLAAT4, SEL1L, OGG1, PSMD1,
GOLPH3L, PTPN7, ZNF559, HIVEP3, EPHA1, CXCR6, C19orf53, CHMP4A, PMEL, FCMR, SRSF6, PCID2, TRAF7, HMG20A, TNFRSF14, OPN3, ARMH4, SIPA1L1, MICOS10-NBL1, SRRM1, COX7A2, VPS52, CCDC69, AKAP7, TPM4,
CGGBP1, CNIH1, GNA12, APTX, BLOC1S5-TXNDC5, SLC25A44, SESN2, DDX5, ZNF823, SLC7A8, LRRC70, ZNF280D, GTF2E2, IFI16, ZNF789, NVL, COQ7, ARMC6, DDX21, RAPGEF3, LIX1, CDK5, TXK, NCOA2, ABI3BP,
PLPP6, AKAP13, VPS50, CCDC91, RO60, CPVL, RINT1, LAX1, TRMT6, CFAP418, ARSG, SMG5, STK4, ELMO2, IPO4, ZNF730, SAP30BP, TUBD1, TMA16, C20orf96, MED19, MRPS18B, TAFA2, SUB1, TMEM33,
ABCB8, NOTCH1, RANGRF, CLN3, STRA6, DDA1, SMCO2, VPS45, ZSCAN20, ANKRD28, THOC1, AP4B1, SNRNP35, C9orf85, PSKH2, ZNF688, POLG, TADA1, STIM1, CWC25, ATP5MC2, SETD5, RBMS2, MRPL3, SLC39A9,
UBLCP1, MEF2A, DYNC1I2, CRYBG3, EID1, BTK, C4orf46, KLHL20, RABGGTB, GBP2, PHC3, SNRPG, TRIM66, PHB1, ZMYND8, LBHD1, DCAF15, TRIM24, CASS4, PLEKHJ1, ARF6, ZCCHC9, MCU, POLQ, CORO1C,
PRKRIP1, RNASE6, SHOC2, CORO1A, RARA, WDPCP, ING1, ZNF547, C14orf119, IFITM1, BTRC, IVD, DNAH10, RUMY2, UQCC4, TMEM205, EEF2, RBM28, PDE4A, MIGA2, RNMT, FAM117A, BCL9, ZNHIT1, BAZ1B,
PAXBP1, SLC25A24, NAA15, PTCD3, POT1, SMAD6, SELL, MAPK14, AMPD2, CEP89, ZNF587B, MTRF1L, SEC31A, RECQL, RNF6, RNF167, GM2A, PLXDC1, DIPK1A, VPS13C, EIF3D, BTBD19, CCAR2, NCALD, TTC17,
RSAD2, TTC1, TANC1, GGPS1, CALM1, AQR, PCDH12, GCHFR, INTS7, SP140, TMX2, IL9R, IFI44, KHSRP, LMTK3, IRF2, OXA1L, ANO6, ZRANB2, ACOT8, TCF3, PRKCH, UQCR11, RMND1, MAP3K3,
TRMT1, DEPP1, CCNT1, H2AC11, SLC27A5, NFX1, SLC12A8, LENG8, SLC37A3, LIN37, DYM, CIP2A, DBR1, GRK6, CHD2, TFDP2, EGLN2, ZNF92, IL2, PRIM2, VAPA, GPBP1L1, C2CD5, RBM20, TM7SF3,
ZNF564, TMEM126A, CIT, EFNA1, ABL2, CSTF1, DTX4, DSN1, FEM1A, VPS35L, FAM13A, CLASP1, TECR, SLC1A4, CLIC1, NUP214, RAF1, RPL38, MEA1, NEMP2, ACIN1, CSMD1, TBPL1, GGCT, ZNF256,
TCF19, THEMIS, PPP1R11, SRSF7, AP3S2, MRPS16, GDF9, TMEM259, CCDC88C, ZFYVE1, EPC1, PFDN6, NUP54, SERP1, YBX1, KLHDC3, MFSD6, PIM1, MRPS22, MSL2, TRAPPC3, NR4A3, RUNX1, CHRNA3, TMEM160,
PHF19, PALM2AKAP2, MAP7D3, TBC1D7, KCTD1, MPND, ZNF394, MRPL32, PNPLA8, CAP1, KPNA2, ZNF317, GPANK1, ATP5PF, ZNF689, C19orf48P, MYC, RRAGA, LYPLAL1, TOM1L2, MYB, LRRC41, TOMM20, TNRC6B, PES1,
REPIN1, DNAJC1, DTL, CREB3L4, CCR7, H2BC21, LIPC, ZFYVE26, NAE1, PPOX, SNX16, CCT6A, TMEM87A, SPATA13, STAP2, ST3GAL5, WDR74, GNAO1, ILF2, SDR39U1, ZNF417, SPSB1, NDUFAF8, AMBRA1, SLAIN1,
ZNF609, POLD4, PTK2, IFI6, GTPBP1, DNAL4, LUC7L2, TMEM102, POLR1H, WDR46, AMFR, PAAF1, HACL1, ARID2, SPX, ENY2, SPC24, ARHGAP1, AMD1, TCEANC2, FDXR, KCNA2, ZBTB10, IDE, NAXD,
AREL1, MMACHC, SLC38A9, ARRDC4, PWWP2A, EHMT2, XPC, RAD54L, SBDS, ZFAND6, ZNF416, NUSAP1, CDCA7, ARL6IP5, PRPF38A, ATP6V0A1, DDX11, PI4K2A, SPPL2B, TICRR, CREM, LIMS2, GARNL3, TAPBPL, PSMA2,
BMF, CD48, GAR1, KGD4, KPNA1, RGS9, TRAT1, DPH3, CD69, BRSK1, VMP1, ACTR6, MATR3, HAX1, DOK2, MAP2K2, RPL32, NFE2L2, BTLA, PAN2, SMAD4, KLC2, ZNF14, LINC03040, ZNF519,
CLIP1, VRTN, DGUOK, ZNF548, SUN2, SGO2, CLEC2D, SCFD2, MOCS3, HPS4, ZZZ3, DYNLRB1, EPHB1, ZNF799, ASCL4, TMIGD3, LGALS2, H2BC15, ATAD2B, ZNF443, TCF7L2, WIPF1, HTT, ELOF1, RFXANK,
DGLUCY, MICOS10, GPR137C, EXTL2, MED29, DEDD, CCT7, SUPT4H1, ITGAE, SIRT4, PABPN1, ATP5F1B, KATNB1, DUSP10, TMEM41B, U2SURP, PIGL, DNM2, CHSY1, MKRN3, KDM1A, CSK, LCMT1, PMPCB, MBIP,
GTF2E1, OXR1, RPTOR, MPHOSPH9, MEIS2, BAG1, DUSP6, VAMP1, FPR3, SYS1, C2CD3, ZC3H7B, SPAG6, MFAP4, IMP3, TNPO2, STIL, BRD8, STX7, CEP85L, AKTIP, MGP, CRIPTO, CCDC25, ZNF681,
LMBR1L, HLA-DMB, MRPL11, C20orf204, CDC42SE2, ZC3H4, ABT1, AURKA, APOL2, AGFG2, VPS29, BLOC1S5, PIK3R2, USP44, NDUFB11, MIGA1, PRRG2, ARID1B, TAF1A, DDOST, CEP44, COX8A, RPS7, NEK1, RALGAPA1,
SNRPB, FKBP3, KCNAB2, NR3C1, ZNF670-ZNF695, ABLIM1, AP1AR, SOAT2, RPL18A, CDK5RAP1, OTUD5, ZC2HC1C, PRMT7, CSNK2B, ARHGAP4, PSIP1, RGL4, SIN3B, NDUFB5, DNAJB11, UGP2, ZNF718, NAB1, SLC7A11, SLC25A46,
CSTPP1, COPS4, RBM27, NIN, MBNL1, CRADD, ZNF177, LZTFL1, ZNF821, OXSR1, EXOC4, KANSL2, NCSTN, NUFIP2, ZC3H13, GALNT6, ADSS2, ENKD1, NUTM1, DEGS1, RAB3D, CCNC, TYW1B, SRP54, NR2C2AP,
UBE2B, GSTCD, ELAC2, VCP, LPXN, C17orf75, EIF1AD, LRPPRC, CHD6, ZNF775, RNF181, ZNF85, C3orf38, ZNF490, ZNF93, DHX16, MAPRE2, ERGIC2, SUSD4, HECTD1, PLEKHA8, TRUB1, GANC, DPP9, BCAS3,
TRBV13, UTP15, ETFBKMT, NFKBIB, ESF1, ERLIN2, MRPL27, CAPG, C15orf62, TMEM150A, XPNPEP1, SLC25A28, RNF150, RPS5, CCNG2, ZCCHC8, TRIP4, ST3GAL1, MMUT, CALM3, NOSIP, DESI1, PRR13, PWP1, GNG2,
SEPTIN9, PEX1, CEP164, ATP6V1G2-DDX39B, TXNDC16, ELF1, IWS1, MTF2, PNRC2, VPS13B, PLK1, RPS15A, JMJD7, ZNF101, RPS11, ENPP2, ZRANB3, UCK2, BAP1, RALGAPA2, DRC3, GRB2, CARNMT1, PPP1R16B, EDEM2,
SH2B1, PHGDH, CNDP2, ODR4, B2M, HELQ, NFKBIL1, APBB1, NUB1, TBC1D32, TMEM140, TMSB10, DBNDD1, MAN2A1, CHEK2, SLX4IP, FBXL2, P4HB, RAD23B, PANK1, NXF1, SPATC1L, MTMR9, BSG, KAT7,
POLR2H, FGFR1, ZNF785, CCND3, PIK3CG, SLC25A25, FBXL5, PTPRQ, SEC22B, MTUS1, TRAPPC2, CDK12, NDUFB3, CALM2, RTP2, TTC39C, ACLY, POLR1G, MEF2B, MAST4, ECPAS, PSMC2, SNU13, MAPKAPK3, BCLAF1,
CHMP5, GTF2I, PLK4, INTS6L, PROSER3, MOSPD3, ABCC3, CCDC66, MCM6, PRPF31, H2BC3, PRR4, LONP1, CCR1, MADD, ZNF263, ERH, SNTB2, PNPO, ARHGAP24, TRAV30, ESR2, ZNF587, EIF4G2, PRP4K,
SKIC8, CHD1, ARID4B, SAR1A, ZNF91, DLG2, CDKL3, NSMF, MRPL4, EVI2A, SLC60A2, NEDD9, COPS2, NFKBIZ, TBC1D31, NUDT6, ABCD2, MIIP, DDX24, WNK1, PDCD11, CTU1, ABHD12, PATL2, EOLA1,
SH3BP5, BET1, RBSN, CCDC159, C10orf143, SRP19, BUB1B, SLC30A7, WBP11, TOP1MT, DGKA, MPV17L2, COA4, NKG7, LPAR5, SMUG1, MTSS1, SH3TC1, ZNF189, SLTM, TRMT5, ZNF37A, NAPA, RSRP1, CCDC107,
CARS2, VPS41, GAS7, PPP1R37, GTF3C1, CYB5B, STIP1, ZNF267, TPP2, RPL27, TSSC4, ARHGAP11A, PPP1R15A, FH, ILF3, RECQL5, LIPT1, ANGEL2, CHP1, PIF1, FGF7, CAPZA1, CLDN12, ZC3HAV1, COX7B,
UHRF2, TYRO3, MTFR2, BATF, PPP1R9B, ZNF207, UQCC1, ST7L, BAIAP2, MCRS1, INTS10, RNF139, TMEM38B, TLR6, INKA2, ZSWIM3, TPRG1, FAM107B, CDK5RAP2, TMEM14C, APOBR, SFPQ, ELP3, EBP, RUVBL2,
SON, ITGA5, TMCO1, UVRAG, TPRKB, EFNA5, MYOM2, PABIR1, MED18, NLK, MDN1, NUP58, PSRC1, PPP4R3B, DYRK4, FAF2, TRAF3IP2, CHST2, MPC1, TRPM2, C22orf39, ZC3HC1, MFAP1, EIF3F, DCLRE1B,
RSRC1, BANF1, TBX6, COG3, ITGB1BP1, RPL23, COX6B1, IL16, S100Z, KLC4, CAB39L, ANAPC15, COIL, FHL1, NONO, WDR82, TRBV7-9, PKNOX1, RFT1, PEF1, GALK2, ARIH1, ZNF217, SLC35F3, ZDHHC5,
MEF2C, KRABD5, SEMA5B, ZNF576, TACC1, ELOC, CPXM1, ZNF429, SNX17, SHB, MKKS, NAPEPLD, ENOX2, ZMYM4, UFC1, HARS2, PRMT5, CD4, HAPSTR1, VBP1, ZNF701, PDCD7, ZNF830, DLGAP4, TTYH3,
KBTBD2, PNISR, TMEM60, CYTH2, USP32, ZNF791, ZNF106, CFTR, CCT6B, KLHL6, SRGAP2C, PSTK, RAB11B, MRPL47, RAMAC, CRYZ, MRPS12, DRC12, CCDC30, ALOXE3, EIF3E, RFX1, H3-3A, UMAD1, TMEM69,
H2AC20, DAB1, CCDC174, ZNF837, ADA2, SPRING, CCDC51, EXO1, ARG2, NEK2, PRLR, DAZAP1, CNOT3, ZFX, SETDB2, CAMK4, ID1, PITPNM2, BRF2, PCNA, COX6C, RNF26, CENPF, VARS2, NIBAN3,
GCDH, EME1, N4BP2L2, BICRAL, HSPB6, GPA33, PRR11, EXPH5, EBNA1BP2, VPS4B, RERE, NLRP6, JARID2, ZNF100, PEAK1, TBK1, VPS51, ADAD2, RAB5B, IL1RAP, SIKE1, CCDC163, CLPX, DGKD, BFSP2,
DCAF11, NXT1, INTS6, ZSCAN23, SLC25A23, CDKAL1, THAP8, TSHZ1, ZNF140, MX2, RNF4, SNX3, SKA2, SLC25A21, NUCB1, E2F3, TAF8, RBM14, MSI2, MTFR1, DNAJB1, ZNF136, CACNA2D4, GORASP2, RNF125,
NRDC, SNAP23, TIMM8B, ITPKB, ZNF138, ARHGAP30, ZNF195, ETFDH, ZFP36L1, ELMO1, PLAC8, XAB2, CRLF2, SUPV3L1, EEF1A1, MAT2B, DCAF7, DMC1, NPC1, CUL4A, PCLAF, RNASE4, TCTA, ELL, CEACAM21,
ZNF431, MRPS23, ATF7IP, REG4, RPL18, PSMB4, GPR160, CEP20, ERV3-1, FAM120AOS, CPEB3, SPHK2, RPF1, TRDV3, RPS6, NEU1, ADAP1, GIMAP2, PMM2, TSC1, MGRN1, RETREG3, GRHL3, ZNF695, SRP72,
RABL3, RPL6, RGS3, MAF1, NMBR, BBX, GTPBP3, UBP1, SMG7, PRDX3, ICOS, RCVRN, ZNF43, PER2, MCTS1, SCOC, SHQ1, SKIC2, RPS6KA5, TUBG1, KPNA6, SCP2, RBM23, SLC26A11, SAMD13,
IL26, SMARCA2, CENATAC, GFM1, POC1B-GALNT4, EFCAB14, PIGC, RSPH14, UBASH3A, BCL7C, RPS27, VPS39, CLPB, UQCRQ, HSCB, TOMM40, CRTC3, SDHB, EGR2, DIABLO, VPS11, SCYL3, DPM1, ZNF665, STK40,
CALCOCO2, CPNE7, FOXN3, TBCCD1, HDAC4, RAB4B, GPN3, FAM161A, PLOD3, PNRC1, TYW1, TRDV1, ZBTB5, CDC16, RRAS2, ZBTB45, GFI1B, METTL18, RPS6KB1, VPS16, ZNF738, IL2RG, RPL35, RPS13, HSPA1B,
RWDD1, COG1, TTC9C, RETSAT, BDH2, YWHAZ, ASIC1, SARS2, OXNAD1, DDX42, SNRPB2, BNIP2, UBALD2, RIPK4, TCHP, ARHGAP11B, KAT6B, ZNF814, PDCD4, MRTFA, RHOC, PSAP, DMXL1, STING1, ZNF776,
LDLRAD4, ZNF486, GOSR1, UBXN10, KAT2B, LINS1, GOLT1B, SPRY1, STAT3, B4GALNT3, CNEP1R1, SNRNP48, RPL22L1, C12orf60, AARSD1, ZBTB25, LYRM7, NPHP4, CAND1, BUD31, HEXIM2, FADS2, MFGE8, LRRC61, IFI27L1,
FREM3, SRBD1, EIF2B4, H3C15, FANCG, ZNF222, PEX6, TPRA1, C3orf85, PET100, NDUFS4, KANSL1, CACNA1D, ZNF257, CHAF1A, NHP2, DNMT1, CHCHD3, UBAP1, PTH2, PPP1R12C, SLFN11, PIH1D1, GYS1, RHBDD1,
TFPT, WDR89, H2BC13, TMX4, PLCG1, GGACT, MCM7, TTK, CASP3, RBM39, NDUFAF1, ACO2, LAIR1, ZNF627, INTS5, RNF169, ARHGAP45, HOMEZ, HACE1, TIPRL, TRIM2, BLOC1S3, OR10T2, CD274, PHTF2,
TMEM50A, DOCK8, PM20D2, SF3A2, IRGQ, ZNF44, TEP1, DOCK9, TNKS, BCHE, DCP2, GATAD2A, CENPQ, ZNF254, TRAPPC6A, CEP250, HARS1, HNRNPH3, TNF, KHDC4, GSK3A, OSBP, TMEM186, KIAA0232, ZNF442,
SLC2A1, ALDOA, CST7, ZNF782, NFE2L1, CCP110, ASPM, DCTN3, NGDN, EIF3H, IGF1, TTC3, RTTN, HDGFL2, TRIP10, CDC14A, PHF7, OR4K15, UPF3A, REEP6, FAM32A, UBC, TMEM161B, SHISA5, TMEM79,
HIF1AN, NSMCE1, ELOVL5, SLC38A6, GTF2H4, STAT1, GZMA, PTK2B, DBF4B, RNF44, TRBV12-5, PPP6R3, SRP9, H2BC17, ZNF491, COQ2, UACA, WHAMM, BCL2L13, RC3H2, NAA35, TIMM44, ZNF586, TMEM154, CDC25A,
FLAD1, SLC33A1, ATP5PB, RUBCNL, ATP2B4, GPR18, NFYC, ITGAL, ZNF253, NELFE, SLC44A1, HTR2B, DOCK10, XIRP2, NLRP3, ANKRD11, WDR62, NUDT2, SLC39A1, LUC7L3, ABHD2, POLR2K, PNKD, SIAH1, KNL1,
SH2D2A, GLI3, PIK3R1, FAAP24, RPGRIP1, H2BC18, NF2, ZNF331, WDR77, RPA3, DRC9, PSMB3, MRPL41, CHMP7, EIF2A, GDF5, TARS2, ERCC2, UBE2V1, EIF4G3, COX16, NACA, PPP1R10, ADORA3, EIF4A2,
GNB5, IQGAP2, TPX2, RPL24, IPO11, HOMER2, TMEM59, ZNF655, MR1, B4GAT1, HAUS5, NUMB, TXNL1, FOCAD, CHCHD2, IRAG2, COPE, DNAJB4, SLC16A7, KLF6, ZNHIT3, NDUFC1, PRPF40B, NIPAL3, GTF2B,
SHC4, ZNF774, SYS1-DBNDD2, TOP2A, PARP2, ALKBH5, TCEAL8, PRR14, TBC1D10A, STK11IP, ATXN7, MRPL2, PPIL3, CFAP57, NAIF1, NOD1, TMEM94, NT5C2, AHI1, ODAD4, CDK17, GTF2A2, LATS1, ATP6V1G2, PSPH,
ZNF714, HNRNPL, SNRPC, ZNF749, SRSF10, DDX49, TOGARAM1, ZNF281, TAF11, ZNF852, RAD9B, AOAH, RIPOR2, EIF1, ZC3H12D, PPRC1, BRDT, POU2AF1, H4C1, CRK, APLP2, ORC1, QPCTL, PPM1B, CHFR,
GUK1, HEXIM1, BCL2L12, TRIM22, ZNF33B, TIPIN, MOB3A, DCPH1, ZNF585A, AKT2, R3HDM1, FXYD2, CTSC, SPN, SZRD1, POLR1A, OTUD3, METTL25, LAS1L, ZNF737, TRAV20, CLPP, AP2S1, RPL34, MED13,
GLRX5, PCSK7, SLC26A4, FUZ, RMDN1, ZBED11, KIAA1671, MED16, LMAN2, VGLL4, ST3GAL4, SERTAD3, ZNF790, TSGA10, SNTG2, COA1, H2BC4, ZNF175, ELL3, STAP1, GLI1, WDCP, PAF1, CCDC59, PRR5L,
SNRPE, PPP6R1, PCDHGA10, RPL30, USF3, YLPM1, TEPSIN, AZIN1, SIRT2, PIK3R3, CD2BP2, ZNF678, SF3B5, FKBP5, PCDH9, PCNX4, FIRRM, ANG, ELK1, ALDH1A1, FDPS, ICE2, SSR1, HYCC2, BRD2,
INTS12, PPME1, MRPS18C, DENND1B, PCNX3, PLEKHB2, SLC39A8, ARHGEF7, RPL21, BAHCC1, WIPF2, CCDC57, APBB1IP, CIRBP, NSMAF, ZNF680, GGA1, VAMP4, IFRD1, MARS1, BRPF3, YIPF4, DCAKD, SLC27A1, EXD1,
CISD2, TCTN3, PCF11, FAM124B, SH3BP2, ZBTB22, IL23A, VTA1, MED15, GEMIN6, HIRA, VANGL1, GOPC, C22orf46P, PRMT2IP, TBC1D10B, FADS1, TRIM34, ERVK3-1, NISCH, SERTAD2, RPL23A, TMEM123, STK35, CCNB1IP1,
ZNF83, RRS1, ZBTB3, PDIA4, DIAPH3, COX14, SHARPIN, SPOCK2, GRAP2, ZNF143, FAM133B, FMO4, MAF, TUFM, RALGAPB, PDZD2, KDM5C, ACADM, ARID1A, LITAF, H3C1, FBXO11, CTSS, NUBP2, DMWD,
CEP128, HAT1, HFE, IMP4, CYRIB, ZNF25, ARID4A, TFG, PRKCB, GON4L, GART, CPSF3, HPCAL1, ZNF273, SLA, MYOF, BIRC3, MAML1, LENG1, DLG4, NR1H2, FKBP14, SLC7A6, CDV3, ALPK1,
TLR1, USP36, ZBTB20, SLC25A38, UTP11, PRMT1, FNBP4, SP110, ZNF304, EPRS1, MYL11, GPR19, DYRK1A, MAP3K9, AHCYL1, COX6A1, SYNE2, ANXA2R, C1GALT1, CS, ARMH3, ARHGAP19, ASF1A, ZNF736, VMA22,
DHPS, PHF12, LAMA4, FNTB, POLR2M, TTC33, ANKRD54, BBIP1, CATSPERD, TMA7, ANTXR2, DACT3, PPP2R5C, SLC16A1, CLP1, RFWD3, ZIK1, TBC1D23, SYF2, TMEM126B, HSP90B1, HEMGN, MRPS14, PIP4P1, COX20,
IPCEF1, TTC23, KRIT1, PDAP1, TBL1XR1, SEPSECS, TXNL4A, GRPEL1, FANCM, LRTOMT, SETD9, RAB8A, ZNF675, RPL35A, HYCC1, PRKACB, GATB, ECH1, LDLR, MTHFD2, SLC22A11, ING3, RHOA, NSUN6, CRTC2,
NUDCD1, ZKSCAN4, SLC25A20, STOML2, KDM2B, C5orf34, GOSR2, PHLPP1, XPO1, OIP5, TMEM67, CCHCR1, CEP70, ATP5MC3, IMMT, PGRMC2, CHAC1, PTPN22, SPG11, KLHL28, MRPL19, RFX8, HHIP, ZNF521, AP4M1,
BLM, CEP19, ZNF77, TMEM70, LY96, FYN, PPP1R12B, CTSH, GTF3C5, GABPA, TXNRD1, FBXO24, QPCT, CREB3L3, CNTRL, ZC3H7A, PRPF18, CCNG1, METTL2A, PLEKHH1, RMND5A, CREG2, FCHSD2, MAP3K7, ZNF117,
BAG2, ZBTB11, MAP3K11, PNPT1, TAGAP, SKP2, TMEM218, DDX4, SPSB3, CYREN, NUMA1, CCDC167, ALG10B, POU2F1, TRDJ2, TMEM106A, SLC6A20, KBTBD8, STK17B, TMEM161A, COPA, TRIM52, CFAP20, RIC8B, ZNF682,
RNF166, SRSF1, MRPL51, ZNF670, MDH1, LETM2, ANKRA2, STAT6, HBP1, PALD1, COPS3, AKAP1, RPS19, H1-5, ZBTB9, SLC34A1, NIF3L1, ERAP2, H2AZ1, DRC10, ARRDC3, CEP112, KIF23, RDH13, WBP1,
CDC23, GLB1, TOE1, DUS3L, CALR, C12orf76, EVI5L, KANTR, C1orf174, ABCA12, KAT2A, BTD, ZBED8L, PNPLA7, TLR9, TP53RK, RPS18, ZNF563, FBXW7, IRF3, NUP205, LRRC28, SYBU, ANKRD40, ANKIB1,
UXS1, EIF2B3, PER1, ZNF700, CD81, RBM8A, CATSPERG, NME7, ZNF57, SREBF2, ARMC1, ZNF669, AFG2A, ZNF726, DCAF6, ZNF337, SRFBP1, GPAT4, RPUSD2, HAS3, CDC37, COPS7A, MTRFR, NFATC2IP, ZNF430,
ANKRD26, TBCD, SAMD9, PRDM1, PXMP4, LCP1, ZBTB40, THAP4, TBXAS1, ALKBH2, SLFN12L, DLGAP5, BACH2, SPG7, SDHD, POLR2B, KIF2C, KMT5A, TDRKH, ARL8B, CD28, LRP3, PTPN6, NCKAP1L, BORCS8,
KIF20A, TMC6, ABRAXAS1, ACBD4, CENPU, WBP1L, PDCD1, SHMT2, PCNP, CCDC47, FASTKD1, LRCH4, TRAPPC2B, ITK, NDUFA12, SLC25A11

Transcription factor: TLX1 (T cell leukemia homeobox 1)
